# NONHSAG034018

Organism: Homo sapiens
Source: miEAA, NPInter mature

microRNAs (8):
- hsa-miR-149-3p
- hsa-miR-216a-3p
- hsa-miR-874-3p
- hsa-miR-27b-3p
- hsa-miR-214-5p
- hsa-miR-3681-3p
- hsa-miR-296-3p
- hsa-miR-328-3p
